# TE-4

Organism: Homo sapiens
Source: Harmonizome dataset Sanger Dependency Map Cancer Cell Line Proteomics
Set type: cell line
Association: gene-cell line associations by differential expression of genes across cell lines
Measurement: protein expression by mass spectrometry

cell line derived from Esophageal Squamous Cell Carcinoma Metastasis (Cell Model Passports, SIDM00250)

Higher abundance (99):
- MIEN1 (migration and invasion enhancer 1)
- NUBPL (NUBP iron-sulfur cluster assembly factor, mitochondrial)
- AP1S1 (adaptor related protein complex 1 subunit sigma 1)
- ZNHIT2 (zinc finger HIT-type containing 2)
- HINT3 (histidine triad nucleotide binding protein 3)
- CPD (carboxypeptidase D)
- NCOR1 (nuclear receptor corepressor 1)
- SPINT1 (serine peptidase inhibitor, Kunitz type 1)
- COX7A2 (cytochrome c oxidase subunit 7A2)
- SNRPB2 (small nuclear ribonucleoprotein polypeptide B2)
- SLTM (SAFB like transcription modulator)
- CHRAC1 (chromatin accessibility complex subunit 1)
- CDC73 (cell division cycle 73)
- POLR2L (RNA polymerase II, I and III subunit L)
- CHLSN (cholesin)
- COX6A1 (cytochrome c oxidase subunit 6A1)
- YKT6 (YKT6 vesicular SNARE protein)
- MATN2 (matrilin 2)
- NOP9 (NOP9 nucleolar protein)
- VGF (VGF nerve growth factor inducible)
- ALKBH5 (alkB homolog 5, RNA demethylase)
- MRRF (mitochondrial ribosome recycling factor)
- CDK12 (cyclin dependent kinase 12)
- ZC3H15 (zinc finger CCCH-type containing 15)
- LMO7 (LIM domain 7)
- SUPT6H (SPT6 homolog, histone chaperone and transcription elongation factor)
- VMA22 (vacuolar ATPase assembly factor VMA22)
- RAI1 (retinoic acid induced 1)
- SHMT1 (serine hydroxymethyltransferase 1)
- SCFD1 (sec1 family domain containing 1)
- DNAJC17 (DnaJ heat shock protein family (Hsp40) member C17)
- COMMD4 (COMM domain containing 4)
- COG6 (component of oligomeric golgi complex 6)
- STRN3 (striatin 3)
- CLPX (caseinolytic mitochondrial matrix peptidase chaperone subunit X)
- GRB7 (growth factor receptor bound protein 7)
- PURB (purine rich element binding protein B)
- CENPV (centromere protein V)
- VTI1B (vesicle transport through interaction with t-SNAREs 1B)
- COX6C (cytochrome c oxidase subunit 6C)
- LLGL1 (LLGL scribble cell polarity complex component 1)
- SCYL1 (SCY1 like pseudokinase 1)
- DRG1 (developmentally regulated GTP binding protein 1)
- CLINT1 (clathrin interactor 1)
- INTS7 (integrator complex subunit 7)
- FAM120C (family with sequence similarity 120 member C)
- PDF (peptide deformylase, mitochondrial)
- XTBD1 (XRN2 binding domain containing 1)
- MTCH2 (mitochondrial carrier 2)
- NUFIP2 (nuclear FMR1 interacting protein 2)
- HMG20A (high mobility group 20A)
- API5 (apoptosis inhibitor 5)
- ARFGAP2 (ARF GTPase activating protein 2)
- PWWP2A (PWWP domain containing 2A)
- AP1B1 (adaptor related protein complex 1 subunit beta 1)
- PAF1 (PAF1 component of Paf1/RNA polymerase II complex)
- HSD17B12 (hydroxysteroid 17-beta dehydrogenase 12)
- POLE3 (DNA polymerase epsilon 3, accessory subunit)
- ACP2 (acid phosphatase 2, lysosomal)
- CCDC86 (coiled-coil domain containing 86)
- MIA2 (MIA SH3 domain ER export factor 2)
- CPS1 (carbamoyl-phosphate synthase 1)
- ATP2B1 (ATPase plasma membrane Ca2+ transporting 1)
- RABGAP1 (RAB GTPase activating protein 1)
- PTPRJ (protein tyrosine phosphatase receptor type J)
- SACK1G (scaffolding CK1 anchoring protein G)
- ZBTB48 (zinc finger and BTB domain containing 48)
- TMEM11 (transmembrane protein 11)
- SPTBN2 (spectrin beta, non-erythrocytic 2)
- PACSIN3 (protein kinase C and casein kinase substrate in neurons 3)
- AKAP17A (A-kinase anchoring protein 17A)
- NUMA1 (nuclear mitotic apparatus protein 1)
- AP3S2 (adaptor related protein complex 3 subunit sigma 2)
- ZFPL1 (zinc finger protein like 1)
- TOM1 (target of myb1 membrane trafficking protein)
- COX7C (cytochrome c oxidase subunit 7C)
- RAB14 (RAB14, member RAS oncogene family)
- XRN2 (5'-3' exoribonuclease 2)
- PHF14 (PHD finger protein 14)
- TTC19 (tetratricopeptide repeat domain 19)
- RBM4 (RNA binding motif protein 4)
- TRIM16 (tripartite motif containing 16)
- HS1BP3 (HCLS1 binding protein 3)
- PARD3 (par-3 family cell polarity regulator)
- COX5B (cytochrome c oxidase subunit 5B)
- EXOSC3 (exosome component 3)
- CCAR1 (cell division cycle and apoptosis regulator 1)
- KDM2A (lysine demethylase 2A)
- L1RE1
- VAPA (VAMP associated protein A)
- GNPAT (glyceronephosphate O-acyltransferase)
- SNRPA1 (small nuclear ribonucleoprotein polypeptide A')
- RHOB (ras homolog family member B)
- PDSS2 (decaprenyl diphosphate synthase subunit 2)
- TMED4 (transmembrane p24 trafficking protein 4)
- MTND2P3 (MT-ND2 pseudogene 3)
- SF3B2 (splicing factor 3b subunit 2)
- CHMP1B (charged multivesicular body protein 1B)
- ERBB2 (erb-b2 receptor tyrosine kinase 2)

Lower abundance (98):
ABCB7, ABHD14B, ACADS, ACTA2, ADD3, AGPAT2, ALG13, ARL2BP, ARMC6, ARSB, ASXL3, ATP1B3, BIRC5, BRMS1, CACTIN, CAPNS1, CCNT1, CDC20, CDC23, CEPT1, CHMP2A, CLIP2, CORO1C, CTH, CYFIP1,
DNM1P26, DNPEP, DPYSL3, DRAP1, ECH1, ENO3, FTSJ1, GBE1, GEMIN4, GET4, GNA13, GNAI3, GSK3B, GTF3C5, GUF1, HAT1, HDDC3, HLTF, HSF1, INTS2, IRS4, ISLR2, LARP4B, LIPA, LRRC7,
MBD1, MCAM, MED18, MGLL, MMRN1, MOCOS, MRPS10, MSH3, NCAM1, NDRG3, NDUFV3, NECTIN3, NFYB, NIPSNAP3A, NLRP1, NME3, NSUN4, OGFOD3, PANK4, PARD6B, PCCA, PKP4, PPP1CC, PTRH2, RPL26,
RTTN, SCAMP1, SELENOF, SERPINA10, SERPINB3, SIPA1L3, SLC23A3, SLC25A15, SLC35E1, SLC39A7, SLC7A3, SMAD4, SNX5, TACSTD2, TENM3, TFAP4, TGM2, TMA7, TOX, UBA52, UBE2L6, UTP4, ZCCHC9

Link: https://cellmodelpassports.sanger.ac.uk/passports/SIDM00250
